Gene list: PMC2089068__F4
Species: Homo sapiens
Database: Harmonizome dataset PFOCR Pathway Figure Associations 2023
Description: Relative transcript levels for genes from carbon central metabolism for L-Phe overproducing strains (Pathway Figure Optical Character Recognition, )
Study: PMC2089068
Link: https://pfocr.wikipathways.org/figures/PMC2089068__F4.html
Set type: pathway

Genes (10):
CIT EDA GALP MAL RPE RPIA SDHA SDHB SDHC SDHD
